Gene list: MTOR/TP53 Regulates Cell Metabolism
Species: Homo sapiens
Database: Enrichr library Elsevier Pathway Collection
Set type: genes taking part in a curated pathway
Resource: http://www.transgene.ru/disease-pathways/

Genes (28):
PDHA1, PFKM, MTOR, PCK1, G6PC1, H6PD, GLS2, PGAM1, SIRT6, HK2, SLC2A1, TIGAR, SLC2A4, MLYCD, PANK1, RPTOR, TP53, CPT1C, PRKN, MIR143, PFKFB3, MLST8, PDK2, SLC2A3, FASN,
SCO2, FOXO1, LPIN1
